# TNRC6C

Organism: Homo sapiens
Source: miEAA, miRTarBase mature

microRNAs (69):
hsa-miR-1200, hsa-miR-1238-3p, hsa-miR-125b-2-3p, hsa-miR-1264, hsa-miR-1305, hsa-miR-132-3p, hsa-miR-1915-5p, hsa-miR-2116-5p, hsa-miR-212-3p, hsa-miR-216b-3p, hsa-miR-22-5p, hsa-miR-3074-5p, hsa-miR-30b-5p, hsa-miR-3182, hsa-miR-320a-3p, hsa-miR-320b, hsa-miR-320c, hsa-miR-320d, hsa-miR-331-5p, hsa-miR-378a-5p, hsa-miR-380-3p, hsa-miR-3925-3p, hsa-miR-421, hsa-miR-4429, hsa-miR-4509,
hsa-miR-4635, hsa-miR-4643, hsa-miR-4652-3p, hsa-miR-4659a-3p, hsa-miR-4659b-3p, hsa-miR-4666a-5p, hsa-miR-4666b, hsa-miR-4677-5p, hsa-miR-4709-5p, hsa-miR-5010-3p, hsa-miR-502-5p, hsa-miR-505-3p, hsa-miR-511-5p, hsa-miR-515-5p, hsa-miR-519e-5p, hsa-miR-539-5p, hsa-miR-548aa, hsa-miR-548ap-3p, hsa-miR-548as-3p, hsa-miR-548at-3p, hsa-miR-548ay-3p, hsa-miR-548m, hsa-miR-548t-3p, hsa-miR-5700, hsa-miR-580-3p,
hsa-miR-603, hsa-miR-629-3p, hsa-miR-6512-5p, hsa-miR-670-3p, hsa-miR-676-5p, hsa-miR-6780a-3p, hsa-miR-6830-3p, hsa-miR-6841-3p, hsa-miR-6844, hsa-miR-6875-3p, hsa-miR-6881-3p, hsa-miR-7111-3p, hsa-miR-7152-5p, hsa-miR-7159-5p, hsa-miR-766-3p, hsa-miR-8064, hsa-miR-8485, hsa-miR-877-3p, hsa-miR-95-5p
